Structure: submandibular gland primordium mesenchyme
Species: Mus musculus
Database: Alliance of Genome Resources curated wild-type expression
Identifier: EMAPA:17757
Parent terms: part of submandibular gland primordium
Aspect: anatomical structure

Genes expressed here (47):
- Rdh10 (retinol dehydrogenase 10 (all-trans)): (TS21, knock-in reporter) PMID:26278034
- Aqp11 (aquaporin 11): (TS22, RNA in situ) PMID:20156259
- Cxcl12 (C-X-C motif chemokine ligand 12): (TS22, RNA in situ) PMID:20003423
- Nid1 (nidogen 1): (TS22, RNA in situ) PMID:9043083; (TS22, immunohistochemistry) PMID:9043083
- Gpr153 (G protein-coupled receptor 153): (TS23, RNA in situ) PMID:21267068
- Tnfrsf21 (tumor necrosis factor receptor superfamily, member 21): (TS23, RNA in situ) PMID:21267068
- Barx1 (BarH-like homeobox 1): (TS21, RNA in situ) PMID:7669690
- Cd248 (CD248 antigen, endosialin): (TS23, immunohistochemistry) PMID:16965941
- Eda (ectodysplasin-A): (TS22, RNA in situ) PMID:12972005; (TS21, RNA in situ) PMID:12972005
- Serpinb6b (serine (or cysteine) peptidase inhibitor, clade B, member 6b): (TS23, RNA in situ) PMID:21267068
- Erbb2 (erb-b2 receptor tyrosine kinase 2): (TS22, immunohistochemistry) PMID:15254894
- Ldhb (lactate dehydrogenase B): (TS23, RNA in situ) PMID:21267068
- Prkar1b (protein kinase, cAMP dependent regulatory, type I beta): (TS23, RNA in situ) PMID:21267068
- Vim (vimentin): (TS22, immunohistochemistry) PMID:33305192; (TS20, immunohistochemistry) PMID:33305192
- Mdk (midkine): (TS22, immunohistochemistry) PMID:41732276; (TS22, immunohistochemistry) PMID:7867507; 1 more
- Fgf10 (fibroblast growth factor 10): (TS22, RNA in situ) PMID:16123981
- Erbb3 (erb-b2 receptor tyrosine kinase 3): (TS22, immunohistochemistry) PMID:15254894
- Pdgfa (platelet derived growth factor, alpha): (TS22, immunohistochemistry) PMID:18559345
- Brme1 (break repair meiotic recombinase recruitment factor 1): (TS23, RNA in situ) PMID:21267068
- Nrg1 (neuregulin 1): (TS22, immunohistochemistry) PMID:15254894
- Ctnnb1 (catenin beta 1): (TS21, immunohistochemistry) PMID:8950514; (TS22, immunohistochemistry) PMID:8950514
- Adcyap1r1 (adenylate cyclase activating polypeptide 1 receptor 1): (TS23, RNA in situ) PMID:21267068
- Nutf2 (nuclear transport factor 2): (TS23, RNA in situ) PMID:21267068
- Slitrk1 (SLIT and NTRK-like family, member 1): (TS23, RNA in situ) PMID:21267068
- Camk2b (calcium/calmodulin-dependent protein kinase II, beta): (TS23, RNA in situ) PMID:21267068
- Pdgfb (platelet derived growth factor subunit B): (TS22, immunohistochemistry) PMID:18559345
- Eaf2 (ELL associated factor 2): (TS23, RNA in situ) PMID:14517999
- Egfr (epidermal growth factor receptor): (TS21, immunohistochemistry) PMID:9389768; (TS22, immunohistochemistry) PMID:9389768; 1 more
- Rarb (retinoic acid receptor, beta): (TS22, RNA in situ) PMID:1966045
- Sdc1 (syndecan 1): (TS22, immunohistochemistry) PMID:7867507
- Pdgfrb (platelet derived growth factor receptor, beta polypeptide): (TS22, immunohistochemistry) PMID:23789091; (TS22, immunohistochemistry) PMID:18559345
- Sned1 (sushi, nidogen and EGF-like domains 1): (TS22, RNA in situ) PMID:15162516
- Axin2 (axin 2): (TS21, knock-in reporter) PMID:21806977; (TS22, knock-in reporter) PMID:21806977
- Cdk11b (cyclin dependent kinase 11B): (TS23, RNA in situ) PMID:2069872; (TS22, RNA in situ) PMID:2069872
- Fap (fibroblast activation protein): (TS23, RNA in situ) PMID:21267068
- Tgm2 (transglutaminase 2, C polypeptide): (TS22, immunohistochemistry) PMID:15740708
- Msx2 (msh homeobox 2): (TS21, immunohistochemistry) PMID:9672840; (TS22, immunohistochemistry) PMID:9672840; 4 more
- Spry4 (sprouty RTK signaling antagonist 4): (TS23, RNA in situ) PMID:21267068
- Hgf (hepatocyte growth factor): (TS22, RT-PCR) PMID:14517989
- Hand2 (heart and neural crest derivatives expressed 2): (TS21, RNA in situ) PMID:12729557
- Hbegf (heparin-binding EGF-like growth factor): (TS21, RNA in situ) PMID:11518516
- Ttyh2 (tweety family member 2): (TS23, RNA in situ) PMID:21267068
- Ano1 (anoctamin 1, calcium activated chloride channel): (TS22, RNA in situ) PMID:19059364; (TS23, RNA in situ) PMID:19059364; 1 more
- Lpl (lipoprotein lipase): (TS23, RNA in situ) PMID:21267068
- Nid2 (nidogen 2): (TS22, RNA in situ) PMID:12243745
- Pdgfra (platelet derived growth factor receptor, alpha polypeptide): (TS22, RNA in situ) PMID:1451656; (TS22, immunohistochemistry) PMID:18559345
- Fn1 (fibronectin 1): (TS22, immunohistochemistry) PMID:23789091
